Organism: Mus musculus
Source: MSigDB 2026.2.Mm, tumour phenotype ontology

Members (12):
Bub1b Cdkn2a Dkc1 Kras Mif Mmp8 Nf1 Nf2 Prdx1 Prkar1a S100a4 Trp53

Gene set: MPT_INCREASED_FIBROSARCOMA_INCIDENCE
greater than the expected number of a highly aggressive malignant neoplasm arising from fibrous connective tissue, in a specific population in a given time period
Exact source: MP:0010363
